Organism: Mus musculus
Source: Enrichr library Allen Brain Atlas
Set type: genes expressed above or below the brain average in a brain structure
Resource: http://www.brain-map.org/

Up-regulated or higher (301):
Abcb4, Ablim1, Acsbg1, Adamts12, Aff1, Alkbh4, Als2, AMELY, Dao, Apex2, Appl2, Arap1, Arhgap31, Arhgap33, Arhgap5, Arl11, Asb2, Asph, Astn2, Atn1, Atp2a3, Atp2b3, Atxn7l1, Bbs10, Bdkrb1,
Boc, Btg1, C15ORF27, C15ORF41, C1ORF21, C3ORF58, C8ORF76, C9ORF131, Ca4, Cadm3, Calb2, Card6, Casq2, Cbll1, Cbln1, Cbln3, Ccdc92, Cd248, Cd300a, Cd37, Cdc42bpa, Cdc42ep4, Cdh15, Celf4, Celsr1,
Cep295nl, Cep76, Chd7, Cherp, Chn2, Ciz1, Clec16a, Cnksr3, Coro2b, Creg1, Dgkd, Dido1, Dkk4, Dnm3, Dpf3, Dusp10, E2f7, Ece1, Elovl4, Erc1, Ets1, Etv4, Fabp2, Fam107a, Fam107b,
Fam117a, Fgf7, Foxa2, Foxh1, Frs2, Fshr, Fundc2, Fxn, Fzd7, Gabra6, Galnt13, Gata5, Gdf10, Gfm2, Git2, Gja5, Glipr1l2, Gna13, Gng13, Gpr142, Gpr33, Gpr37l1, Gpr63, Gprc5c, Grid2,
Grin2c, Grm4, H1f0, H4c16, Hbegf, Hcn4, Hcrtr2, Hepacam, Hhex, Hif3a, Hipk2, Htr1b, Dap, Igf2bp2, Iglon5, Il16, Il2rb, Impdh1, Inpp5b, Isx, Itpripl2, Kcna10, Kcnc1, Kcnk10, Kcnt1,
Khnyn, KIAA0247, KIAA2026, Kitl, Klf4, Kndc1, Lgi4, Lgr4, Lgr6, Lhx1, Lin7a, LOC100507656, Lrch1, Lrrc18, Lrrc32, Man2a2, Marchf4, Max, Mesp2, Mlph, Mmp24, Mmp25, MORC2, Mpp7, Mpzl1,
Ms4a13, Mst1r, Mtus1, Mybpc3, Myod1, Nat8b-ps, Nbr1, Neurod1, Nfe2, Nfia, Nherf1, Nipal4, Nkain4, Nobox, Nr1i2, Odf2, Opn3, Or51b6, Paqr6, Patl1, Pax3, Pax6, Pcdhgb4, Pcdhgc3, Pcgf2,
Pcp2, Pcsk6, Pde5a, Pelp1, Pepd, Pes1, Phactr4, Phc2, Pim1, Pitpnm1, Pkp3, Pla2g2e, Pla2g2f, Plxdc1, Pmm2, Polr3gl, Pon3, Pou5f1, Ppp1r18, Ppp6r2, Prdm16, Prex2, Prok2, Prokr1, Prpf38b,
Psd2, Pspc1, Ptch1, Ptprb, Ptprm, Ptprr, Ptprz1, Pycr1, Rad1, Rai2, Rasal3, Rbm20, Rcor2, Rdh11, Reln, Rgl3, Rhpn2, Rims2, Rnf43, Rpgrip1, Rph3a, Rprd1b, Rps6ka1, Rps6ka5, Rsph6a,
Rtel1, Rundc3b, Scnm1, Sebox, Sec14l2, Selenom, Selenon, Sh2d1b1, Six2, Slc1a6, Slc20a2, Slc22a4, Slc35c1, Slc4a4, Slc9a3, Slc9a5, Smarcd2, Smc1b, Snai1, Snai2, Snrk, Sos1, Specc1, Sphk2, Srgap2,
Ssh2, St3gal2, St8sia2, Stap2, Stk17b, Stk32b, Stmn2, Strc, Strn3, Stx1b, Syne1, Syvn1, Tbx10, Tcof1, Tex13a, Tex261, Tfpi2, Them4, Timp4, Tjp2, Tmc8, Tmem109, Tmem145, Tmem154, Tmem177,
Tmem234, Tmem91, Tnc, Tor3a, Tpst2, Trim3, Triobp, Trpc3, Ubn2, Unc119b, Unk, Vasn, Wbp2, Wnt3, Wscd2, Zbtb46, Zfp219, Zfp36l1, Zfp488, Zfp580, Zfp687, Zic1, Zic2, Zmiz1, ZNF717,
Zp1

Down-regulated or lower (300):
Abcd1 Actr10 Adck1 Agl Agpat4 Akap11 Akt1 Alg5 Amotl1 Anapc5 Angel2 Angptl3 Ap2m1 Apc Arf5 Armcx2 Arvcf Atg5 Atp1b4 Atp2b4 Atp5mf Bhlhb9 Blvra Bpgm Bpifb6
Btrc C11ORF57 C11ORF73 C12ORF50 C15ORF57 C1galt1c1 C3ORF67 C8ORF34 Cab39 Cacna1b Cacna2d1 Capn7 Carmil3 Cbln2 Ccdc124 Cd200 Cdk4 Cdk9 Cdkn2c Cela1 Cer1 Chd5 Chrm3 Chrna2 Chrna7
Chst1 Churc1 Cmas Cnn2 Col16a1 Col24a1 Col6a2 Copg2 Cox19 Cox7a2 Cox7a2l Cpa4 Cpne6 Cpsf2 Creg2 Crhbp Crtac1 Csmd3 Csnk1e Cyp51 Ddhd1 Ddx39a Dkk3 Dnajc24 Dpysl2
Dpysl5 Drc3 Dusp19 Dynll1 Eml2 Enah Erbb4 Erh Erlin1 Evl Exosc5 F8 Fam50a Fam98c Fbxo25 Fcf1 Fcho1 Fcho2 Fdps Flrt3 Frat1 Fstl5 Fto Fzd6 Gabra3
Gabrg3 Galns Galntl6 Gan Gfra1 Gjb3 Gng3 Gpc1 Gpx4 Grin3a Gstm3 Gtpbp4 H2az1 Hdac11 Hdac3 Hmgb4 Hs6st2 Hsd17b11 Hsf4 Htr2c Ica1l Ids Insyn2a Ipo4 Irx3
Jam3 Keap1 Kif1a Mpp1 Klhdc8a L1cam Lmna Lrrc7 Lta4h Ly6h Mapk11 Mapk8ip3 Marcksl1 Matk Mdp1 Med11 Mest Mmachc Mospd3 Pfn2 Mrm2 Msl3 Mycbp2 Nap1l2 Nck2
Ndufb9 Necab2 Neto1 Nfrkb Nme5 Nol12 Nol6 Nop56 Nova1 Nrp2 Nrsn1 Nsun2 Ntpcr Obi1 Olfm2 Oprl1 Oscp1 Pafah1b2 Pak3 Pam Pcdh11x Pcdh19 Pcdh7 Pecr Pfdn5
Pglyrp1 Pgrmc1 Pink1 Pla2g6 Plcl1 Pld3 Plekhb2 Pnlip Ppia Ppp1r1a Prmt1 Psma7 Ptprn Rab27b Ralyl Rasa1 Rasgrf1 Rasgrf2 Rcc2 Rcn2 Rdx Reep5 Rerg Resp18 Rgs11
Rgs17 Rgs4 Rhob Riok2 Rnd2 Rnf180 Rnpep Robo1 Rpap3 Rpl10 Rpl23 Rpl24 Rpl27a Rpl35a Rpl5 Rpl6 Rpl8 Rps11 Rps16 Rps19 Rps21 Rps23 Rps28 Rps6 Rps8
S100pbp Scarb2 Sec61a2 Sem1 Sema3c Senp7 Sgsm1 Shoc2 Slc17a6 Slc22a17 Slc25a11 Slc25a12 Slc6a7 Slc7a4 Smurf1 Snapc1 Snca Sntg1 Sod1 Ssbp4 St3gal1 St6galnac5 Stard3nl Stard4 Stau2
Stmn1 Stx16 Stxbp6 Tbc1d14 Tcea2 Tceal6 Tceal9 Tctn3 Tdrd7 Tfcp2 Thap4 Tmeff1 Tmem126a Tmem150a Tmem179 Tmem183a Tmem39a Tmem67 TNFRSF10A Tnfrsf14 Tppp Tra2b Trerf1 Tro Trp53bp1
Tsn Ttc3 Ttc7 Txndc12 Txndc5 Uchl1 Ugdh Uqcrc1 Usp11 Vcp Vgf Vps11 Vsnl1 Vstm2b Wdr35 Wdr47 Wdr6 Wrnip1 Ylpm1 Zcchc12 Zdbf2 Zfyve16 ZNF483 ZNF773 Zswim6

Set: Crus 2, granular layer
